# Mesenchymal cell, Fetal liver

Organism: Homo sapiens
Source: CellMarker 2.0
Tissue: Fetal liver
Condition: normal

Marker genes (3):
- PDGFRA (platelet derived growth factor receptor alpha): experiment (PMID 32690901)
- COL1A2 (collagen type I alpha 2 chain): single-cell sequencing (PMID 28614297)
- COL1A1 (collagen type I alpha 1 chain): experiment (PMID 32690901)

Cell Ontology: CL:0008019
Papers: Multilineage communication regulates human liver bud development from pluripotency. Nature 2017 (PMID 28614297) | Comparative analysis of cell lineage differentiation during hepatogenesis in humans and mice at the single-cell transcriptome level. Cell research 2020 (PMID 32690901)
